GO term: C-terminal protein methylation
Species: Candidozyma auris
Database: Gene Ontology annotations
Description: The methylation of the C-terminal amino acid of a protein.
Identifier: GO:0006481
Synonyms: C-terminal protein amino acid methylation
Parent terms: is a protein methylation; is a C-terminal protein amino acid modification
Aspect: biological process
Evidence codes: IEA electronic annotation

Genes annotated directly (1):
- CJI97_004863: acts upstream of or within, IEA
